L3MBTL3 (L3MBTL histone methyl-lysine binding protein 3)
Homo sapiens, TransmiR v3, ChIP-seq

Level 1: binding at a predicted promoter (3):
hsa-mir-8089, hsa-mir-3648-2, hsa-mir-10396a

Level 2: binding at a promoter supported by high-throughput data (1):
- hsa-mir-4485
